microRNA set: zymogen granule (GO:0042588)
Species: Rattus norvegicus
Database: miEAA, GO Annotations indirect mature

microRNAs (2):
rno-miR-290, rno-miR-1-3p
